# SLC39A5

Organism: Homo sapiens
Source: Enrichr library BioPlex 2017
Set type: proteins that physically interact with the named protein or belong to its complex
Resource: http://bioplex.hms.harvard.edu/

Genes (46):
- MRS2 (magnesium transporter MRS2)
- HYAL2 (hyaluronidase 2)
- GP1BB (glycoprotein Ib platelet subunit beta)
- SLC35B2 (solute carrier family 35 member B2)
- HLA-A (major histocompatibility complex, class I, A)
- CDON (cell adhesion associated, oncogene regulated)
- CHPT1 (choline phosphotransferase 1)
- GOLPH3L (golgi phosphoprotein 3 like)
- METTL9 (methyltransferase 9, His-X-His N1(pi)-histidine)
- MIA3 (MIA SH3 domain ER export factor 3)
- NAT14 (N-acetyltransferase 14 (putative))
- PTPRS (protein tyrosine phosphatase receptor type S)
- LRP10 (LDL receptor related protein 10)
- SCARF2 (scavenger receptor class F member 2)
- SLC25A51 (solute carrier family 25 member 51)
- SLC39A10 (solute carrier family 39 member 10)
- PGAP4 (post-GPI attachment to proteins GalNAc transferase 4)
- FAM171A2 (family with sequence similarity 171 member A2)
- LRFN1 (leucine rich repeat and fibronectin type III domain containing 1)
- PTPN2 (protein tyrosine phosphatase non-receptor type 2)
- RYK (receptor like tyrosine kinase)
- C1GALT1C1 (C1GALT1 specific chaperone 1)
- CYSTM1 (cysteine rich transmembrane module containing 1)
- GPHRA (golgi pH regulator A)
- FGFR4 (fibroblast growth factor receptor 4)
- LRFN3 (leucine rich repeat and fibronectin type III domain containing 3)
- ULBP1 (UL16 binding protein 1)
- SLC39A6 (solute carrier family 39 member 6)
- MISO1 (mitochondrial inner membrane subdomain organizer 1)
- ARL10 (ARF like GTPase 10)
- EXT1 (exostosin glycosyltransferase 1)
- LOC100507680
- TNFSF9 (TNF superfamily member 9)
- PIP4P2 (phosphatidylinositol-4,5-bisphosphate 4-phosphatase 2)
- ACP2 (acid phosphatase 2, lysosomal)
- ULBP3 (UL16 binding protein 3)
- EXTL3 (exostosin like glycosyltransferase 3)
- EXTL2 (exostosin like glycosyltransferase 2)
- GOLPH3 (golgi phosphoprotein 3)
- EFNB1 (ephrin B1)
- SLC67A1 (solute carrier family 67 member 1)
- MIA2 (MIA SH3 domain ER export factor 2)
- TMEM223 (transmembrane protein 223)
- ERMP1 (endoplasmic reticulum metallopeptidase 1)
- ABHD14A (abhydrolase domain containing 14A)
- ULBP2 (UL16 binding protein 2)
